Transcription factor: NFAT5 (nuclear factor of activated T cells 5)
Species: Homo sapiens
Database: ChEA3 tissue library, skin
Content: genes co-expressed with the factor in samples of this tissue

Co-expressed genes (300):
MED13L CFLAR TET2 WDFY2 SMG1 REL ARID1B ANKRD12 UBN2 EPC1 WDFY3 TAOK1 BAZ2B AGO3 MPV17L AKAP13 COBLL1 LPP PEAK1 SMAD2 MYCBP2 CHD2 BRAF KCNB1 MBD5
MED13 KMT2C WDR26 ATXN7 ZC3H6 HOOK3 UTRN PCF11 ARHGEF12 ZNF264 TIGD1 NOTCH2NLA LRCH3 KIAA1328 RC3H1 CLIP1 HLA-DQA1 TMPPE NPIPB4 ASH1L CYP3A5 ATAD2B MACF1 MBNL1 TNRC6B
RPS6KA5 LNPEP CNKSR3 APOL4 LRRC37A2 NKTR FRYL SYNE1 SMG1P1 NF1 SSH2 FBXL20 RALGAPA1 PDSS1P1 VPS13D SFT2D2 KMT2A NAIP CLN5 RBM33 ACOT11 MON2 ATP10B ZNF506 DYRK1A
ELK4 EXPH5 MRTFB RABGAP1L RELCH ZBTB37 NCOR1 XRN1 C12orf76 WTIP CLK4 ZNF562 SYNRG DMAC2L SBF2 GAB1 SYNE2 ZNF280D FRY BLTP1 RNPC3 KLRD1 B4GALNT2 ZNF445 ZNF431
STARD9 HELB ITPR2 TCF4 GCSAM HERC1 SLC35E3 ATXN3 CCDC125 CACNB4 DICER1 ABCA9 ATG2B RP11-437B10.1 VPS13B ARHGEF9 NCOA1 TCAF2 BRWD1 KLF8 ANKHD1 SPDYE16 PLEKHM3 KANSL1 NOPCHAP1
PRDM2 CCSER2 PEX26 ANKRD17 CEP68 AC024560.3 TRPM7 TAF1 MYO9A ZNF26 HECTD4 USF3 OPHN1 KAT6A PPP1R12B BPTF RORA DOCK10 PARP15 RREB1 PRSS48 ZNF736 ZBED6 AOPEP CHST12
RBBP8P1 IGFL4 NOTCH2 KDM3A CENPC NCOA3 TTC7B CCDC30 RNF115 SHPRH HERC2P9 RPAP2 UBR3 CREBBP CDKL5 AFF1 DSC1 ABCC9 SMG1P3 NIPBL NCOA2 MARCHF1 KATNAL2 METTL21AP1 ZNF471
MDM4 CYB5R4 SLC35A3 TEX9 N4BP2L2 RP11-124L9.2 BRD10 AP000769.1 SASH1 FOXN3 ARL17A EP300 AVL9 ZNF519 KLF3 FAM241A PPP2R3A DDHD1 ADAMTSL3 PRRC2C MAP3K2 ZNF621 ALPK1 DDX17 MAPKAPK5
TOGARAM2 SZT2 HMBOX1 ZNF292 VPS13C MAML2 SLC16A10 PFN1P2 FAM228B METTL21A HIPK3 PLD1 PNRC1 NCBP3 AKAP9 ZBTB20 PURB ZNF91 LRIG2 L2HGDH BMS1P1 TTC39B PLXDC2 KMT2E C4BPB
NHLRC2 MEGF11 ORC4 YAF2 FGF13 ENOSF1 NFX1 ITSN2 EML6 AL023806.1 SCAF11 TSHZ2 PDZD2 MEF2A BMPR2 FNBP4 PLEKHA1 NDUFB5P2 HAPSTR1 SMARCA2 ZC3H11A ZFC3H1 ZZEF1 ATF7IP PCDHA4
USP8 ASXL2 BOD1L1 RP11-393I2.2 ZNF442 RP11-17E4.1 RP11-155N3.4 ERVW-1 GOSR1 RP11-1023L17.1 POLR1HASP HYCC2 VCPIP1 KCNC4 BIRC6 WDPCP ARAP2 USP15 AAK1 TET3 ELMO1 CLEC7A ANK3 GOLGA2P5 ASB3
ARHGAP32 CEP350 ARIH1 RFX7 DSG1 VAV3 SCAND2P VPS13A KYNU DSC3 PHC3 TANC2 DDI2 ANKH SYNE3 KDM7A INTU RSRP1 PLEKHM1P1 AP1G1 MYORG TIAM1 WDR7 KANSL1L ATP9B
